Disease: NTHL1-deficiency tumor predisposition syndrome
Species: Homo sapiens
Database: GenCC gene-disease validity submissions
Identifier: MONDO:0100502

Genes (1):
- NTHL1 (nth like DNA glycosylase 1): definitive (autosomal recessive, ClinGen) PMID:8990169 PMID:19346169
